Organism: Drosophila melanogaster
Source: Gene Ontology annotations
Aspect: cellular component
Evidence codes: EXP inferred from experiment; IBA biological aspect of ancestor; IDA direct assay; IEA electronic annotation; IMP mutant phenotype; ISS sequence or structural similarity

Genes annotated directly (38):
- Amph (Amphiphysin): located in, IDA PMID:23424199
- Apc2 (Adenomatous polyposis coli 2): located in, IDA PMID:12297097
- Arf1 (ADP ribosylation factor 1): located in, IDA PMID:26556630
- Arf6 (ADP ribosylation factor 6): located in, IDA PMID:26556630
- Arl4 (ADP ribosylation factor-like 4): located in, IDA PMID:26556630
- Cen (Centrocortin): located in, IDA PMID:19427213
- CG15602 (uncharacterized protein): is active in, IBA
- cindr (CIN85 and CD2AP related): located in, IDA PMID:20451383
- Cip4 (Cdc42-interacting protein 4): located in, IDA PMID:23424199
- dia (diaphanous): located in, IDA PMID:18256194; IDA PMID:23424199; EXP PMID:7821209; IEA
- Hil (Hillarin): located in, IDA PMID:15818553; IEA
- Lrch (Leucine-rich-repeats and calponin homology domain protein): located in, IDA PMID:20805893; IEA
- Moe (Moesin): located in, IDA PMID:18283112
- nuf (nuclear fallout): is active in, IBA | located in, IEA
- pav (pavarotti): located in, IDA PMID:28100664; IDA PMID:9813088
- pbl (pebble): located in, IDA PMID:10485851; IDA PMID:19176590; IDA PMID:23000359
- pnut (peanut): located in, IDA PMID:10485851; IDA PMID:29079679; IDA PMID:8181057; IDA PMID:9813088; 1 more
- Rab1 (Rab1): located in, IMP PMID:28100664
- Rab11 (Rab11): located in, IDA PMID:17914057; IDA PMID:19934220; IDA PMID:22946051
- RacGAP84C (Rac GTPase activating protein at 84C): is active in, IBA
- Rala (Ras-like protein A): located in, ISS; IEA
- sau (sauron): located in, IDA PMID:24786584; IDA PMID:33037125; IEA
- sced (scrambled): colocalizes with, IDA PMID:11146628
- scra (scraps): located in, IDA PMID:10485851; IDA PMID:28100664; IDA PMID:33037125
- Septin1 (Septin 1): located in, IDA PMID:33037125
- Sgt1 (suppressor-of-G2-allele-of-skp1): located in, IDA PMID:19131964
- slam (slow as molasses): located in, IDA PMID:24368071
- Slik (Sterile20-like kinase): located in, IDA PMID:18283112
- Spt (Spitting Image): located in, IDA PMID:24244181
- sqh (spaghetti squash): located in, IDA PMID:16174742; IDA PMID:20920606
- Sry-alpha (Serendipity alpha): located in, IDA PMID:24244181
- sstn (stepping stone): located in, IDA PMID:25540427
- step (steppke): located in, IDA PMID:26556630
- Synd (Syndapin): located in, IDA PMID:23926047
- Tl (Toll): located in, IDA (existence overlaps cellularization) PMID:1879347
- tum (tumbleweed): is active in, IBA | located in, IDA PMID:33037125; IEA
- vib (vibrator): located in, IDA PMID:16431372; IDA PMID:22946051
- zip (zipper): located in, IDA PMID:17989074; IDA PMID:28100664; IDA PMID:33037125

Genes annotated directly: located in, IEA (5):
- chb (chromosome bows)
- LIMK1 (LIM domain kinase 1)
- Pkn (Protein kinase N)
- Rho1 (Rho1)
- Rok (Rho kinase)

Further genes annotated to more specific terms (1):
cyst

GO term: cleavage furrow
The cleavage furrow is a plasma membrane invagination at the cell division site. The cleavage furrow begins as a shallow groove and eventually deepens to divide the cytoplasm.
Identifier: GO:0032154
Parent terms: is a plasma membrane region; part of cell division site
Child terms with annotated genes: cleavage furrow rim (2)
